brush border
Homo sapiens, Harmonizome dataset GO Cellular Component Annotations 2015

Dense covering of microvilli on the apical surface of epithelial cells in tissues such as the intestine, kidney, and choroid plexus; the microvilli aid absorption by increasing the surface area of the cell. (Gene Ontology, GO_0005903)

Link: http://amigo.geneontology.org/amigo/term/GO:0005903
Set type: cellular component

Genes (26):
SLC2A2, PROM1, SLC11A2, ITPR3, GIPC1, ESPN, TMPRSS15, MME, SLC9A3, SI, CDHR2, DAB1, ENPEP, MYO1D, USH1C, MYO1A, AQP1, CLIC1, NHERF4, MYO1C, RGS19, SLC23A1, RALGDS, SOAT2, DCXR,
MYO1B
